# Erythroderma lethal congenital

Organism: Homo sapiens
Source: Enrichr library Rare Diseases AutoRIF ARCHS4 Predictions
Set type: genes associated with a disease
Resource: https://amp.pharm.mssm.edu/geneshot/

Genes (200):
C6orf132 SLURP1 PSAPL1 SFN ENDOU GSDMA GPR87 KRT6A CNFN ASPRV1 SPRR4 RHCG KRT10 LIPM LCE1E KRT27 GJB6 DSC3 LY6G6C SPINK5 JUP SULT2B1 IL20RB CRYBG2 IL36G
RNF39 TGM3 SPRR2E TCHH TMEM79 SDR9C7 FLG2 S100A7A CALML3 XKRX PM20D1 GJB3 GJB5 DSC1 CASP14 CWH43 SPRR1A GLTP LCE2C DSG1 DUOXA1 SPRR2B TGM1 LCE1C GRHL3
RAB25 KRT79 TRIM29 AHNAK2 DEFB4A DGAT2L6 GJB4 CTC-518B2.8 DSP NCCRP1 ABCA12 CAPNS2 COL17A1 IRF6 KRT1 CALML5 CST6 SERPINA12 KLK7 AADACL2 LAD1 PGLYRP4 S100A14 BPIFC DSC2
CLCA2 DCD ALOX15B MAB21L4 LCE1B IVL TMPRSS11D SERPINB7 LYPD3 AWAT2 KRT17 SACK1C LORICRIN HR RP1-20N18.10 SPRR2D EPHX3 POF1B DMKN FABP5P7 PERP KRT77 RDH12 SACK1G KRT75
WFDC5 IL37 DSG3 KLK10 GRHL1 PSORS1C2 CARD18 S100A7 SLC39A2 KRT16 SCEL LCE3D PNLIPRP3 SPRR2G KRT25 LCE2D CERS3 CYP4F22 IL36RN CTNNBIP1 LGALS7 AADACL3 PLA2G4F SLC10A6 KRT14
IFFO2 SDR16C5 TP63 ALOX12B KRT6C SPRR1B RNASE7 TMPRSS13 FGFBP1 PKP3 NECTIN1 LCE1F PPL A2ML1 GJB2 CDSN FAT2 EPS8L1 SERPINB5 KRT6B CDHR1 CD207 PLA2G4E DEFB4B KLK8
CLDN1 CSTA KLF5 KLK5 SERPINB4 LCE2B FLG LGALS7B SPRR2A PLA2G2F SBSN GSDMC SERPINB12 PLA2G4D FOXN1 KCNK7 SACK1B ADGRF4 KRT71 KPRP ANXA8L1 LY6D KLK13 ALDH3B2 LCE6A
LCE3E PI3 SDC1 ELOVL3 KRT16P3 KRT2 ANXA8 KRTDAP CRCT1 AQP3 ALOXE3 KRT5 PGLYRP3 PKP1 FAM25A SPRR2F LCE2A LCE5A WFDC12 SERPINB13 KRT78 LCE1A ZNF750 KPLCE EVPL
